Gene list: negative regulation of DNA replication
Species: Homo sapiens
Database: Harmonizome dataset GO Biological Process Annotations 2025
Description: Any process that stops, prevents, or reduces the frequency, rate or extent of DNA replication. (Gene Ontology, GO_0008156)
Link: http://amigo.geneontology.org/amigo/term/GO:0008156
Set type: biological process
Association: gene-biological process associations from curated gene annotations
Measurement: association by literature curation

Genes (14):
- CDC6 (cell division cycle 6)
- CDT1 (chromatin licensing and DNA replication factor 1)
- ENPP7 (ectonucleotide pyrophosphatase/phosphodiesterase 7)
- GDF2 (growth differentiation factor 2)
- GMNN (geminin DNA replication inhibitor)
- GTPBP4 (GTP binding protein 4)
- PDS5A (PDS5 cohesin associated factor A)
- RAD17 (RAD17 checkpoint clamp loader component)
- S100A11 (S100 calcium binding protein A11)
- SERPINA2 (serpin family A member 2 (gene/pseudogene))
- SLFN11 (schlafen family member 11)
- TERF1 (telomeric repeat binding factor 1)
- TSPYL2 (TSPY like 2)
- WAPL (WAPL cohesin release factor)
